Gene list: Yellow fever
Species: Homo sapiens
Database: Enrichr library Rare Diseases AutoRIF Gene Lists
Set type: genes associated with a disease
Resource: https://amp.pharm.mssm.edu/geneshot/

Genes (132):
- TLR8 (toll like receptor 8)
- BID (BH3 interacting domain death agonist)
- ACE (angiotensin I converting enzyme)
- EIF2AK4 (eukaryotic translation initiation factor 2 alpha kinase 4)
- MAL (mal, T cell differentiation protein (MAL blood group))
- C7 (complement C7)
- FAS (Fas cell surface death receptor)
- MARCO (macrophage receptor with collagenous structure)
- AANAT (aralkylamine N-acetyltransferase)
- SELL (selectin L)
- CBLL1 (Cbl proto-oncogene like 1)
- NTS (neurotensin)
- DNAJC14 (DnaJ heat shock protein family (Hsp40) member C14)
- MX1 (MX dynamin like GTPase 1)
- RHO (rhodopsin)
- IFI44L (interferon induced protein 44 like)
- CBLIF (cobalamin binding intrinsic factor)
- CRP (C-reactive protein)
- CCL5 (C-C motif chemokine ligand 5)
- CXCL10 (C-X-C motif chemokine ligand 10)
- CD46 (CD46 molecule)
- PRNT (prion locus lncRNA, testis expressed)
- GAL (galanin and GMAP prepropeptide)
- REN (renin)
- CD34 (CD34 molecule)
- OMP (olfactory marker protein)
- C1S (complement C1s)
- CD14 (CD14 molecule)
- SP4 (Sp4 transcription factor)
- C1QB (complement C1q B chain)
- CD40 (CD40 molecule)
- AXL (AXL receptor tyrosine kinase)
- BAD (BCL2 associated agonist of cell death)
- MARS1 (methionyl-tRNA synthetase 1)
- AGO2 (argonaute RISC catalytic component 2)
- C2 (complement C2)
- CA2 (carbonic anhydrase 2)
- HBA1 (hemoglobin subunit alpha 1)
- ITCH (itchy E3 ubiquitin protein ligase)
- CARS1 (cysteinyl-tRNA synthetase 1)
- TERT (telomerase reverse transcriptase)
- RIDA (reactive intermediate imine deaminase A)
- CRYZ (crystallin zeta)
- IRF7 (interferon regulatory factor 7)
- APP (amyloid beta precursor protein)
- FOXP3 (forkhead box P3)
- KIT (KIT proto-oncogene, receptor tyrosine kinase)
- MOK (MOK protein kinase)
- TLR7 (toll like receptor 7)
- COIL (coilin)
- STAR (steroidogenic acute regulatory protein)
- IL6 (interleukin 6)
- HLA-A (major histocompatibility complex, class I, A)
- CD38 (CD38 molecule)
- GAN (gigaxonin)
- MYD88 (MYD88 innate immune signal transduction adaptor)
- MOS (MOS proto-oncogene, serine/threonine kinase)
- TYR (tyrosinase)
- PDC (phosducin)
- C4B (complement C4B (Chido/Rodgers blood group))
- IL1RN (interleukin 1 receptor antagonist)
- FST (follistatin)
- IFIH1 (interferon induced with helicase C domain 1)
- TES (testin LIM domain protein)
- C3 (complement C3)
- SP6 (Sp6 transcription factor)
- CCR7 (C-C motif chemokine receptor 7)
- CAD (carbamoyl-phosphate synthetase 2, aspartate transcarbamylase, and dihydroorotase)
- MSC (musculin)
- HP (haptoglobin)
- NDST1 (N-deacetylase and N-sulfotransferase 1)
- TLE5 (TLE family member 5, transcriptional modulator)
- CD83 (CD83 molecule)
- CD69 (CD69 molecule)
- CD27 (CD27 molecule)
- CD19 (CD19 molecule)
- RIGI (RNA sensor RIG-I)
- DPT (dermatopontin)
- CCR5 (C-C motif chemokine receptor 5)
- HLA-B (major histocompatibility complex, class I, B)
- IFI6 (interferon alpha inducible protein 6)
- AFP (alpha fetoprotein)
- NAMPT (nicotinamide phosphoribosyltransferase)
- ABO (ABO, alpha 1-3-N-acetylgalactosaminyltransferase and alpha 1-3-galactosyltransferase)
- HRC (histidine rich calcium binding protein)
- CCL2 (C-C motif chemokine ligand 2)
- C6 (complement C6)
- TLR4 (toll like receptor 4)
- OAS2 (2'-5'-oligoadenylate synthetase 2)
- CAST (calpastatin)
- STAT2 (signal transducer and activator of transcription 2)
- KY (kyphoscoliosis peptidase)
- TANK (TRAF family member associated NFKB activator)
- CPE (carboxypeptidase E)
- SARS1 (seryl-tRNA synthetase 1)
- CD4 (CD4 molecule)
- POLE (DNA polymerase epsilon, catalytic subunit)
- SP2 (Sp2 transcription factor)
- PAH (phenylalanine hydroxylase)
- DROSHA (drosha ribonuclease III)
- C5 (complement C5)
- TNF (tumor necrosis factor)
- XRN1 (5'-3' exoribonuclease 1)
- SMS (spermine synthase)
- SRI (sorcin)
- HDC (histidine decarboxylase)
- TLR3 (toll like receptor 3)
- F2 (coagulation factor II, thrombin)
- STAT1 (signal transducer and activator of transcription 1)
- ARF5 (ARF GTPase 5)
- MCOLN2 (mucolipin TRP cation channel 2)
- STS (steroid sulfatase)
- MSN (moesin)
- PALM (paralemmin)
- DDT (D-dopachrome tautomerase)
- CIC (capicua transcriptional repressor)
- CAPS (calcyphosine)
- APCS (amyloid P component, serum)
- OAS1 (2'-5'-oligoadenylate synthetase 1)
- CD68 (CD68 molecule)
- TF (transferrin)
- PIP (prolactin induced protein)
- TLR9 (toll like receptor 9)
- MAG (myelin associated glycoprotein)
- KDR (kinase insert domain receptor)
- MTOR (mechanistic target of rapamycin kinase)
- AFM (afamin)
- TRIM56 (tripartite motif containing 56)
- TLR2 (toll like receptor 2)
- MALL (mal, T cell differentiation protein like)
- ISG15 (ISG15 ubiquitin like modifier)
- IL18 (interleukin 18)
